GO term: C-type glycerophospholipase activity
Species: Canis lupus familiaris
Database: Gene Ontology annotations
Description: A glycerophospholipase activity that cleaves the first phosphodiester bond between the phosphate and glycerol, producing a mono- or a diacylglycerol, depending on whether the substrate is a lysoglycerophospholipid or a glycerophospholipid.
Identifier: GO:0004629
Synonyms: C-type phospholipase activity; phospholipase C activity
Parent terms: is a glycerophospholipase activity; is a phosphoric diester hydrolase activity
Child terms with annotated genes: phosphatidylinositol-4,5-bisphosphate phospholipase C activity (16); phosphatidylcholine phospholipase C activity (1)
Aspect: molecular function
Evidence codes: IEA electronic annotation

Genes annotated directly: enables, IEA (4):
PLCB2, PLCD1, PLCG1, PLCH2

Further genes annotated to more specific terms (13):
PLCG2, PLCL1, PLCB1, PLCZ1, CCR1, PLCB4, PLCD3, SMPD1, PLCD4, PLCL2, PLCB3, PLCE1, PLCH1
